Organism: Aspergillus nidulans FGSC A4
Source: Gene Ontology annotations
Aspect: molecular function
Evidence codes: IBA biological aspect of ancestor; IEA electronic annotation

Genes annotated directly (1):
- ade1 (bifunctional aminoimidazole ribotide synthase/glycinamide ribotide synthase): enables, IBA; IEA

GO term: phosphoribosylamine-glycine ligase activity
Catalysis of the reaction: 5-phospho-D-ribosylamine + ATP + glycine = N(1)-(5-phospho-D-ribosyl)glycinamide + ADP + 2 H+ + phosphate.
Identifier: GO:0004637
Parent terms: is a ligase activity, forming carbon-nitrogen bonds
